Organism: Homo sapiens
Source: miEAA, miRPathDB GO Biological process mature

microRNAs (8):
hsa-miR-892b, hsa-miR-142-3p, hsa-miR-331-3p, hsa-miR-146b-5p, hsa-miR-146a-5p, hsa-miR-324-5p, hsa-miR-451a, hsa-miR-148a-3p

microRNA set: interleukin-1-mediated signaling pathway
